Gene list: neutrophil activation involved in immune response
Species: Homo sapiens
Database: Harmonizome dataset GO Biological Process Annotations
Description: The change in morphology and behavior of a neutrophil resulting from exposure to a cytokine, chemokine, cellular ligand, or soluble factor, leading to the initiation or perpetuation of an immune response. (Gene Ontology, GO_0002283)
Link: http://amigo.geneontology.org/amigo/term/GO:0002283
Set type: biological process
Association: gene-biological process associations from curated gene annotations
Measurement: association by literature curation

Genes (11):
ANXA3, FCER1G, MYO1F, STX11, STXBP2, STXBP3, SYK, TYROBP, VAMP2, VAMP7, VAMP8
